500 genes up-regulated by SARS-CoV-2 (2 MOI) in human A549 cells from GSE147507
Homo sapiens, Enrichr library COVID-19 Related Gene Sets 2021

Study: GSE147507
Set type: gene sets from coronavirus studies: infection signatures, host interactors and screen hits
Resource: https://maayanlab.cloud/covid19/

Genes (470):
CXCL5 LAMC2 DDX60 JMY PDP1 MXD1 FRMD6 CLDN12 LACC1 ATF3 DRAM1 CA8 SLC7A11 SERPINE1 FAM228B GLIPR1 CD68 LBP HIVEP1 ASS1 CLEC2D EPHB2 TAF1D SERPINA3 OGT
VAV1 ITGB1 ATXN3 COL12A1 GBP3 FLNB FUT1 TTC39B LIF CLIC4 ULBP1 BTG1 GPD1L CXCL2 LONRF1 IL32 TNIP1 MBP L1CAM DSG2 TFPI SEMA3C PODXL PEAR1 KIF21B
TMEM168 DLC1 DPH5 LIPH ADM2 KLF11 ALDH1A3 ERAP1 FOSL1 CRMP1 VLDLR NAP1L1 STK38L KCNMA1 CDK7 IGF2BP2 UBE2E1 NALCN GK CBS DDIT3 TNFRSF9 CCDC90B KDM6B WDR41
CLEC4E RUNX2 DNAJB9 NTN4 ITPR3 EXT1 ABCA10 SLFN5 TIPARP ZNF641 N4BP3 TMEM87B MEIOB TMEM67 HOMER2 NMRK1 SOCS6 RRAGC EIF2A YPEL5 NKX3-1 SAMD4A DOCK11 IER3 LAMB3
KLHL5 GOLGA8B PDGFB COL5A1 NABP1 ZNF146 R3HDM2 EREG TM6SF1 OLR1 CREBRF NHLRC3 FGF2 ABCA1 PHLDA1 DUS4L ANK2 GALNT12 XPOT SPMAP2 BEX2 PDGFA ANXA3 TIMM9 CDH2
ARRDC4 ARHGEF2 CCL5 PARP14 RASGRP2 PDE5A TSEN15 NT5E NFE2L3 TCP11L2 ANKRD28 ACVR1 ABLIM3 TRIM36 GJA1 USP53 DAAM1 PPFIBP1 RSL24D1 PYROXD1 SALL4 SLC16A9 ANTXR2 GALC CHMP4C
CCDC50 LRRC8C HSPA13 CLTCL1 KLF6 FGD4 ABL2 CTSS C1S PLEK2 CCBE1 MAP2 SLC16A4 MCTP1 CCNB1IP1 CPM C1QTNF1 CLMP PCK2 SMURF2 SWT1 SMAD3 GADD45B SNX24 ICAM1
KDM5B THAP6 B4GALNT2 PPIL3 BCL2A1 AZIN1 TRAF1 NPC1 ADAM17 ADPRM HMGA2 TOM1L1 HOXB9 ZFP90 MAPRE3 RELB ZFAND1 AXL EXPH5 SYNGR3 MAP1LC3B CSGALNACT2 SCG5 CXCL1 THG1L
CHST11 ELOVL7 ZCCHC7 ZBTB8A PRKCH TGFA APOL6 FOXL1 SOCS3 CCPG1 PPP1R15B AGTPBP1 SORCS2 UPP1 LRIG1 CREB5 CHAC1 PLD1 CLDND1 RAI14 OCLN CCL2 COXFA4L2 NAV3 ZC3H6
RAP1GAP2 SAT1 ICA1 SLC6A15 VRK2 IL6 NEDD4 DUSP5 ITGA5 PXDC1 CSF2 VEGFA KIF5C SEMA7A PARP8 SDC4 IL17RD NCOA7 ZNF277 MTHFD1L RND3 SERINC1 CYP4V2 GFPT1 KIRREL3
POLI CSF1 RIN2 NR1D2 HLA-B MAFF ASNS VDR SLC38A1 LYPLAL1 FGD6 CHURC1 EIF2S3 FHIT TUFT1 C3 SLC9A7 BMAL2 SEL1L3 TRPC1 PDZK1IP1 LAMC1 PRKCE ZNF558 SH3KBP1
MAP1B PLA2G4C FMNL2 LTBP2 CYTH1 AKNA RBMS3 FOXP1 MATN3 SOD2 DNAH17 ITGAX GREM1 FAM149B1 MMP10 ITGA3 MTHFD2 CD8A SMOX SRGN HRH1 PTPRE CD55 GABARAPL1 UFSP2
IL3RA TNFAIP3 SERPINB8 DDX10 JUN NCK1 SPOCD1 EBI3 MT2A IRAK2 MAN2A1 CLDN1 HORMAD1 ITGA2 NPHS1 FHL1 ITGAV HEG1 DMKN SERPINB7 GRB10 RAB39B TMEM156 RHCG TRIB3
FBXO32 PCDH1 SCARB2 PRKAG2 SPIRE1 PHGDH NFKB2 QPCT PMAIP1 CYP1B1 CXCL3 BCAT1 TXNIP CDCP1 DRAM2 BEAN1 IBTK ECM2 KIAA1549L CTNNAL1 FSTL1 RTCA NIPAL4 AKT3 KLF9
PLAUR IL11 KLF7 BEST1 KIF1A ALDH1L2 BMPER SUPT3H LIMCH1 GBP1 KIAA0319 PARP11 EIF1 ZNF185 PLAU CFB MSANTD3 F2R PPP1R15A DDX60L UBE2H TCEA1 IL18 CPAMD8 PLEKHG1
FEZ2 MXI1 SYTL2 HTRA1 ZNF25 IFRD1 XDH OGFRL1 AJUBA TUBE1 UGCG KCNH1 ZNF697 FADS3 BLTP3A AMPD3 CDH4 PHLDB2 F2RL1 TES CAPRIN2 ZDBF2 UGGT2 ATP2A3 COL22A1
ALKBH8 IL1A GFRA1 KDSR GTPBP2 CEBPG PTPN2 INHBE OPTN MID2 EFEMP1 PXDN SLC38A2 CCL20 GTPBP10 APBB2 GBP4 SERPINB4 TMEM167B IL15 IFIH1 ZNF449 ZC3H12C C1R RRAGD
ETS1 UFM1 ASAP2 DLG3 PTX3 IFNGR2 GFPT2 CD47 CEP120 STC2 SPRN AOX1 TNFRSF10B SYT1 FYN NGEF DHRS2 GADD45A TMX3 RASGRF2 SERPINE2 ZNF621 SAMD9L DUSP1 IFNGR1
PSAT1 EIF3E AKAP12 OSMR CLGN MOSPD1 GBP2 SLC4A7 RRAS2 TSC22D3 BIRC3 CLIP4 DTX3L SLC25A37 SBF2 SESN2 PTPN12 BTF3L4 ANKRA2 ALPK1
